# GCCCACC

Organism: Rattus norvegicus
Source: miEAA, miRBase Seed family mature

microRNAs (1):
rno-miR-702-3p
